Organism: Rattus norvegicus
Source: Rat Genome Database disease ontology annotations
Evidence codes: ISO sequence orthology

Genes annotated directly (1):
- Sharpin (SHANK-associated RH domain interactor): ISO from ClinVar; ISO from OMIM

Disease: autoinflammation with episodic fever and immune dysregulation
A primary immunodeficiency disease characterized by onset in infancy or early childhood of recurrent fever and autoinflammation affecting various organ systems with high variability that has material basis in homozygous mutation in the SHARPIN gene on chromosome 8q24.
Identifier: DOID:0070848
Synonyms: AIFID; sharpenia; SHARPIN-RELATED AUTOINFLAMMATORY SYNDROME
Parent terms: is a autosomal recessive disease; is a Hereditary Autoinflammatory Diseases
